# ES-2

Organism: Homo sapiens
Source: Enrichr library DepMap CRISPR GeneDependency CellLines 2023
Set type: genes whose CRISPR knockout reduces the fitness of a cancer cell line
Resource: https://depmap.org/

Genes (498):
AARS2, AASDHPPT, ACACA, ACSL3, ACSL4, ADAT2, ADAT3, ADRM1, AIFM1, AKIRIN1, ALX3, ANAPC13, ANO1, ARHGAP29, ARHGEF5, ARID2, ASPM, ATAD5, ATP5ME, ATP5MG, ATP5PF, ATXN10, BAP1, BAZ1B, BCS1L,
BET1, BOLA3, BRAF, BRAT1, BRD7, BRIP1, BSG, C17orf58, C18ORF21, C19orf25, C1D, C1QBP, C9orf78, CA5A, CACNB3, CAD, CAND1, CARM1, CARS2, CASC3, CCDC137, CCDC144A, CCDC6, CCNC, CCP110,
CD2BP2, CDIN1, CDK5RAP3, CDS2, CEP85, CEP97, CERS2, CFAP300, CFAP410, CHD1, CHTF18, CHTF8, CIRSR, CIT, CLMP, CMC1, CMIP, COA3, COA5, COA6, COA7, COQ2, COQ7, COX14, COX5B,
COX6B1, COX6C, COXFA4, CRYGD, CTAGE9, CTDNEP1, CTTN, CUL2, CWC25, CYB5B, CYC1, DARS2, DCP2, DCPS, DCTN1, DDA1, DDX1, DHCR7, DHX30, DIAPH3, DICER1, DLD, DLST, DMAC1, DNLZ,
DPH1, DPH2, DPH6, DPY30, DROSHA, DYNC1LI1, E2F3, EAF1, EARS2, EDC4, EEF1A1, EEFSEC, EFR3A, EGLN1, EHMT2, EIF1AY, EIF5AL1, EIF5B, ELAVL1, ELOF1, EMC1, EMC2, EMC4, ENDOG, ENO1,
ERAL1, ERCC6L, FADD, FAM25A, FAM50A, FANCI, FARS2, FCGR1A, FGF4, FLII, FOSL1, FOXRED1, FZR1, G6PD, GADD45GIP1, GART, GATB, GATC, GFM1, GGT1, GJA3, GJC1, GLMN, GLRX5, GOLGA6L6,
GOLGA8N, GOLGA8R, GOLT1B, GOT2, GPATCH1, GPI, GRAP, GRSF1, GTF3C6, H3-4, HCCS, HECTD1, HEMK2, HIF1AN, HIKESHI, HNRNPA1, HNRNPA1L2, HSD17B10, HSPA14, HUS1, IBA57, ICE2, INTS10, INTS14, INTS4,
IPPK, ISCA1, ITGAV, JUN, KAT2A, KATNB1, KDM8, KGD4, KIF14, KIF2A, KIFC1, KLF10, KLF16, KLHL11, KRT8, KRTAP5-1, KRTAP5-3, KRTAP9-6, LAGE3, LAMC3, LAMTOR1, LAMTOR4, LARS2, LCE1B, LCE1F,
LCE2C, LCMT1, LEMD2, LENG1, LENG8, LIAS, LRRC37A3, LSM12, LYRM2, MAML2, MAP1LC3B, MAP2K1, MAPK1, MBNL1, MBTPS2, MCMBP, MED10, MED15, MED19, MED24, MED7, METTL1, METTL17, MICOS10, MIMS1,
MIOS, MIPEP, MLX, MMGT1, MORF4L1, MPHOSPH6, MRE11, MRM2, MRPL12, MRPL14, MRPL16, MRPL17, MRPL19, MRPL20, MRPL22, MRPL23, MRPL24, MRPL28, MRPL40, MRPL42, MRPL44, MRPL46, MRPL47, MRPL48, MRPL54,
MRPL58, MRPL9, MRPS15, MRPS17, MRPS2, MRPS25, MRPS26, MRPS27, MRPS31, MRPS33, MRPS35, MRPS6, MRPS7, MRPS9, MSL1, MT2A, MTHFD1, MTIF2, MYEOV, MZT2A, NAA30, NAA35, NADSYN1, NAF1, NARS2,
NASP, NDUFA1, NDUFA10, NDUFA13, NDUFA2, NDUFA3, NDUFA5, NDUFA6, NDUFA8, NDUFA9, NDUFAF3, NDUFAF6, NDUFAF7, NDUFB1, NDUFB2, NDUFB4, NDUFB5, NDUFB6, NDUFB8, NDUFC1, NDUFS1, NDUFS2, NDUFS7, NDUFV1, NEK1,
NIPBL, NOA1, NPM1, NR2C2AP, NRDC, NSMCE1, NSMCE2, NSRP1, NSUN4, NUP58, NXT1, ODR4, OLA1, OR1E2, OR4K1, OR4N2, OR7G2, OR8A1, ORC3, OXSM, PABIR1, PARS2, PC, PCM1, PCNT,
PCNX3, PDE12, PDS5A, PHF12, PIK3R4, PINX1, PNISR, PNKP, POC1A, POLG, POLR1G, POLR3D, POT1, PPA2, PPP1CC, PPP6C, PPP6R3, PRAMEF18, PRCC, PRDM10, PRKAR1A, PRKRIP1, PRORP, PSMF1, PSMG1,
PSTK, PTCD1, PTK2, PTTG1, PUS3, PYURF, QRSL1, RAD51B, RANBP1, RARS2, RBBP7, RBM10, RCC1L, RELA, REV3L, RFWD3, RHOA, RMI2, RNASEH2A, RNASEH2C, RNF25, RNF40, RPIA, RPL13A, RPL15,
RPL21, RPL23A, RPL35A, RPL36A, RPL6, RPL7L1, RPP25L, RPRD1B, RPS10, RPS2, RPSA, RPUSD4, RRAGA, RRAGC, RRN3, RSPH9, RTRAF, RTTN, SCYL1, SDHAF1, SEPHS2, SEPSECS, SETDB1, SLC16A1, SLC25A19,
SLC25A26, SLC25A51, SLC2A1, SLC38A2, SLC39A10, SLC4A7, SLC7A1, SLX4, SMARCA4, SMG1, SNAI2, SNRPD3, SP2, SPAG5, SPCS1, SPRR1B, SREBF1, SSBP1, SSBP3, STK11, STK40, SUMO2, SURF4, TADA2A, TAF1D,
TAFAZZIN, TEDC1, TEDC2, TEFM, TENT4B, TFB1M, TIMM50, TIMM8A, TKT, TMEM41A, TMEM41B, TOR2A, TPRKB, TRMT10C, TRMT6, TRMT61A, TRUB2, TSC22D2, TSEN34, TSLIG3B, TSPYL5, TUBB4B, TUBD1, TUFM, TWNK,
TXNRD1, UBA5, UBA6, UBE2G2, UBE2H, UBE2T, UBE2V1, UBE2Z, UBE3D, UBIAD1, UFC1, UFL1, UFM1, UMPS, UQCR10, UQCRB, UQCRQ, USP1, UTP14A, UVRAG, VCF2, VEZT, VOPP1, VPS16, VPS29,
VPS52, WARS2, WDR36, WDR4, WDR48, WDR59, WDR70, WDR73, XRCC2, YAP1, YEATS2, YWHAZ, ZC3H13, ZFP69, ZFX, ZMYND8, ZNF217, ZNF236, ZNF593, ZNF622, ZNF706, ZNHIT1, ZRANB2
